# JRKL (JRK like)

Organism: Homo sapiens
Source: ChEA3 tissue library, brain
Content: genes co-expressed with the factor in samples of this tissue

Co-expressed genes (300):
KRT8P40, TEX47, MTND2P4, SLC22A14, CTAGE16P, NOS2P2, RP11-42D20.1, LINC03043, RP11-1264N5.1, PNPT1, GRM8, ZFAND6P1, IMP3P2, PTPN12, SNX18P7, RAC1P8, RP11-605F14.2, CCT7P2, RP11-93O17.1, RP11-432M8.2, RPS29P2, RP11-39H3.1, RGS17, POU1F1, ABC13-48559800H2.2,
CTC-523E23.9, RP11-408E5.6, ARRDC5, ANOS2P, EIF4E2P1, TMF1P1, RP11-293I14.2, TFB1M, GULOP, CTAGE10P, RP11-77I22.4, ERMARD, SLC2A7, HMGN5, GMNC, WDR82P2, ELOCP23, CTAGE3P, NBPF5P, SNAI2, ITGB3BP, RPL30P15, RP11-97F8.1, ZBED5, SYPL1,
SNX18P9, MORF4L1P4, XTBD1P1, CEP295, AC133965.1, ASTE1, RP11-281O15.2, TOPAZ1, RP11-438E8.2, CH17-13I23.1, SMIM8, SNX18P13, ADGRL4, MRPS16P2, CFAP53P1, RP11-432M8.5, MGARP, RP11-537E18.1, RP11-146F11.2, RPL23AP70, EDRF1, IQGAP1, FOXI2, HAUS6, SKIC3,
CYCSP12, USO1, ATL3, SLC19A2, NKAIN1P1, ARL6IP1, PLPP6, HMX2, CD1E, RP11-399N22.3, BCRP7, CRIPTOP4, OR4A14P, FKBP1AP2, ADH6, CFAP58, KCNU1, EDEM3, ADAM9, CALU, ADAM10, NPM1P27, FAM76A, RPL21P108, ZMYM4,
FNBP1L, KIF20B, RIMOC1, MTCO1P46, STPG3, IL5, ZNF700, RP11-629O4.1, ULK4, HSDL1, RP11-643G16.4, RP11-20I20.1, SNX18P2, MICAL2, AC009237.10, SALL1, DNAJB4, ZNF148, IFI16, CDH11, CA12, RPS7P2, ERVFRD-3, HSPE1P27, AC010894.4,
HNRNPA1P7, TWF1, CKS1BP6, SLC30A6, RP11-368P15.2, MED8, COX6CP17, MYOCD, AC023908.1, SUB1, NPAT, RAB31, SDCBP, HAT1, MGAM2, RP11-185N2.1, RP11-98J23.2, ZNF117, LAPTM4A, REST, ARF4, GLUD1P4, AC009302.2, FYTTD1, SEPTIN7,
SQLE, CCT8, TMTC3, CPN2, RPSAP72, BRCA2, RHOJ, TRIM33, RP11-1378G18.1, RAB10, SLC25A30, RP13-157F18.2, RP11-252A24.8, TTK, RIMKLB, RP13-824C8.2, GRIP1, SLC7A6OS, UBE2V2, POLR3GP2, ELMOD2, TASOR, ESD, KRTAP19-5, DEFB125,
WWTR1, MYNN, AP1G1, RP11-96O20.4, PTPRG, UQCRC2P1, FOXL2, PITX3, ANXA5, NSL1, QPCT, AC092580.1, ARHGAP5, ASCC3, SNRPGP10, RP11-447G11.1, VN1R20P, MOGAT1, AC092066.6, PARD3B, TRIB2, BUB1B, HIVEP3, CD164, SACS,
SH3GLB1, SLK, ANKRA2, PRKAG3, HSPA13, ODR4, KIF22, ZBTB1, GOLM2, ZBED8, PSMC1P1, HRH1, RP13-122B23.9, ADAMTS3, CAP1, ANKFN1, CAMK2D, ZNF876P, MAGT1, TOPORS, C12orf60, HSP90B1, SIX1, ELOVL5, LIPN,
AP000662.9, ABCE1, TASOR2, RP5-1168A5.1, CD44, GPC6, KRT16P4, NEMP1, DEPDC1, TET2, LTA, OR8H2, RP11-536C10.20, OR4A7P, RAB3GAP2, LCE6A, CHUK, YRDCP3, DDX3X, AC011155.1, MSANTD4, GLYATL1P1, PFN4, TBCEL, PRMT6,
DYNC2LI1, BCLAF1, MFN1, ADAM17, VAX1, RP11-72I8.2, METAP1, IFNE, AMIGO2, TRPC7, AC006153.3, DDX3Y, RPS3AP35, CCT6P2, CDK1, DPY19L2, AC083899.3, RP11-266L9.4, SGO1, METTL18, KRT8P9, ACTR3, PHIP, RPL38P4, HNRNPC,
RP11-551G24.3, KCTD3, ZNF827, AK6, ZBTB10, MOSPD1, TEP1, SAMD13, ZNF432, RP11-140L24.4, LEPROT, USF3, BZW1, TEX44, LSG1, ZNF283, RP11-552O4.2, RP11-562I5.1, CETN3, KITLG, FDFT1, SMC3, FBXO30, RARS1, MDFIC
